Gene list: hypereosinophilic
Species: Homo sapiens
Database: Harmonizome dataset GeneRIF Biological Term Annotations
Set type: biological term
Association: gene-biological term associations from literature-supported statements describing functions of genes
Measurement: association by literature curation

Genes (8):
- BIRC3 (baculoviral IAP repeat containing 3)
- BIRC5 (baculoviral IAP repeat containing 5)
- CCL11 (C-C motif chemokine ligand 11)
- CCL17 (C-C motif chemokine ligand 17)
- CXCL8 (C-X-C motif chemokine ligand 8)
- FIP1L1 (factor interacting with PAPOLA and CPSF1)
- PDGFRA (platelet derived growth factor receptor alpha)
- WT1 (WT1 transcription factor)
